# protein histidyl modification to diphthamide

Organism: Candida parapsilosis CDC317
Source: Gene Ontology annotations
Aspect: biological process
Evidence codes: IEA electronic annotation

The modification of peptidyl-histidine to 2'-(3-carboxamido-3-(trimethylammonio)propyl)-L-histidine, known as diphthamide, found in translation elongation factor EF-2. The process occurs in eukaryotes and archaea but not eubacteria.

Genes annotated directly (1):
- CPAR2_402430 (uncharacterized protein): acts upstream of or within, IEA

Identifier: GO:0017183
Synonyms: peptidyl-diphthamide anabolism from peptidyl-histidine; peptidyl-diphthamide biosynthetic process from peptidyl-histidine; peptidyl-diphthamide formation from peptidyl-histidine; peptidyl-diphthamide synthesis from peptidyl-histidine
Parent terms: is a protein modification process
